DSC2 (Homo sapiens): relations recorded in MSigDB transcription factor motif sets

DSC2 has its expression controlled by BACH1; BACH2; JUN; RELA; SP1; TFCP2.